# MET4 (Met4p)

Organism: Saccharomyces cerevisiae
Source: TFLink, small-scale evidence

Targets (13):
- CYS3 (cystathionine gamma-lyase CYS3): array technology/partial DNA sequence identification by hybridization,chromatin immunoprecipitation array,electrophoretic mobility shift assay [Yeastract]; PMID 18317767, 21965290, 12399584, 15343339, 16880382, 16709784 and 2 more
- DUG2 (glutamine amidotransferase subunit DUG2): reverse transcription pcr [Yeastract]; PMID 22170048, 24170807
- DUG3 (glutamine amidotransferase subunit DUG3): array technology/partial DNA sequence identification by hybridization,reverse transcription pcr [Yeastract]; PMID 22170048, 19940020, 24170807
- GSH1 (glutamate--cysteine ligase): array technology/partial DNA sequence identification by hybridization,chromatin immunoprecipitation array,northern blot,tag visualisation by enzyme assay [Yeastract]; PMID 11816031, 12399584, 15660125, 10921921, 14514673, 19940020 and 2 more
- MET14 (adenylyl-sulfate kinase): array technology/partial DNA sequence identification by hybridization,chromatin immunoprecipitation array,chromatin immunoprecipitation assay,northern blot,reverse transcription pcr [Yeastract]; PMID 21965290, 12399584, 17327492, 15660125, 21900497, 22146299 and 2 more
- MET16 (phosphoadenylyl-sulfate reductase (thioredoxin)): array technology,array technology/partial DNA sequence identification by hybridization,chromatin immunoprecipitation assay,footprinting,northern blot [Yeastract]; PMID 21965290, 15066780, 20392822, 15660125, 17327492, 21900497 and 5 more
- MET17 (bifunctional cysteine synthase/O-acetylhomoserine aminocarboxypropyltransferase MET17): array technology/partial DNA sequence identification by hybridization,chromatin immunoprecipitation assay,northern blot,reverse transcription pcr,tag visualisation by enzyme assay [Yeastract]; PMID 24613342, 21041680, 21965290, 20392822, 15660125, 17327492 and 6 more
- MET28 (Met28p): array technology/partial DNA sequence identification by hybridization,chromatin immunoprecipitation array,tag visualisation by enzyme assay [Yeastract]; PMID 12399584, 21965290, 19940020, 24170807, 9171357
- MET3 (sulfate adenylyltransferase): array technology/partial DNA sequence identification by hybridization,northern blot [Yeastract]; PMID 21965290, 17327492, 15660125, 21900497, 19940020, 24170807
- MET30 (ubiquitin-binding SDF ubiquitin ligase complex subunit MET30): array technology/partial DNA sequence identification by hybridization,electrophoretic mobility shift assay,reverse transcription pcr [Yeastract]; PMID 19882662, 24170807, 19940020, 10637232
- PDC6 (indolepyruvate decarboxylase 6): chromatin immunoprecipitation assay,quantitative reverse transcription pcr [Yeastract]; PMID 20392822, 24170807
- YCT1 (Yct1p): array technology/partial DNA sequence identification by hybridization,tag visualisation by enzyme assay [Yeastract]; PMID 17435223, 19940020, 24170807
- YHR112C (putative cystathionine beta-lyase): array technology/partial DNA sequence identification by hybridization,reverse transcription pcr [Yeastract]; PMID 19940020, 24170807, 22146299
